spindle pole body
Candida albicans SC5314, Gene Ontology annotations

The microtubule organizing center in fungi; functionally homologous to the animal cell centrosome.

Identifier: GO:0005816
Synonyms: SPB
Parent terms: is a microtubule organizing center
Child terms with annotated genes: inner plaque of spindle pole body (3); central plaque of spindle pole body (1); outer plaque of spindle pole body (2); half bridge of spindle pole body (4); meiotic spindle pole body (10); mitotic spindle pole body (32); SIN/MEN two-component GAP complex (1)
Aspect: cellular component
Evidence codes: IBA biological aspect of ancestor; IDA direct assay; IGI genetic interaction; IPI physical interaction

Genes annotated directly (9):
- KIP1 (Kip1p): located in, IDA PMID:17573815
- CDC5 (polo kinase): located in, IDA PMID:12802083 | is active in, IBA
- MZT1: located in, IDA PMID:27920216
- KAR3 (Kar3p): located in, IDA PMID:18586948
- TUB2 (beta-1 tubulin): located in, IDA PMID:16215177
- USO5 (Uso5p): located in, IPI with CGD:CAL0000174788 PMID:26024903
- TEM1 (Ras family GTPase): located in, IGI with SGD:S000004529 PMID:20949076 | is active in, IBA
- DBF2 (serine/threonine-protein kinase): located in, IDA PMID:19460099; IDA PMID:33051364 | is active in, IBA
- CDC14 (phosphoprotein phosphatase): located in, IDA PMID:16507592 | is active in, IBA

Genes annotated directly: is active in, IBA (4):
- CAALFM_C600560WA (uncharacterized protein)
- KAR9 (Kar9p)
- NIP100 (Nip100p)
- TUB4 (gamma-tubulin)

Further genes annotated to more specific terms (34):
ASK1, BFA1, BUB1, BUB2, CAALFM_C111250WA, CAALFM_C112660WA, CAALFM_C201440CA, CAALFM_C204740CA, CAALFM_C307110WA, CAALFM_C600260WA, CAALFM_CR04020CA, CDC15, CDC28, CKA1, CLB2, CMD1, DAD1, DAD2, DAM1, ESP1, HRR25, IQG1, KIN3, MAD2, MOB1,
NUF2, SEC2, SEC4, SMT3, SOG2, SPC97, SPC98, STU2, VPS22
